Organism: Homo sapiens
Source: miEAA, miRWalk GO mature

microRNAs (107):
hsa-let-7a-5p, hsa-let-7c-5p, hsa-let-7e, hsa-let-7e-5p, hsa-miR-1-3p, hsa-miR-101-5p, hsa-miR-103a-3p, hsa-miR-106b-5p, hsa-miR-10b-5p, hsa-miR-122-5p, hsa-miR-1226-3p, hsa-miR-1229-3p, hsa-miR-124-3p, hsa-miR-125a-5p, hsa-miR-125b-5p, hsa-miR-1260b, hsa-miR-128-3p, hsa-miR-1285-3p, hsa-miR-1301-3p, hsa-miR-132-3p, hsa-miR-135a-5p, hsa-miR-135b-5p, hsa-miR-136-5p, hsa-miR-143-3p, hsa-miR-145-5p,
hsa-miR-148a-3p, hsa-miR-148b-3p, hsa-miR-149-5p, hsa-miR-150-5p, hsa-miR-153-3p, hsa-miR-155-5p, hsa-miR-15a-5p, hsa-miR-15b-5p, hsa-miR-16-5p, hsa-miR-17-5p, hsa-miR-181a-5p, hsa-miR-181b-5p, hsa-miR-181c-5p, hsa-miR-181d-5p, hsa-miR-182-5p, hsa-miR-183-5p, hsa-miR-186-5p, hsa-miR-192-5p, hsa-miR-193b-3p, hsa-miR-195-5p, hsa-miR-196b-5p, hsa-miR-200a-3p, hsa-miR-200b-3p, hsa-miR-200c-3p, hsa-miR-204-5p,
hsa-miR-20a-5p, hsa-miR-21-5p, hsa-miR-210-3p, hsa-miR-214-3p, hsa-miR-215-5p, hsa-miR-221-3p, hsa-miR-222-3p, hsa-miR-23b-3p, hsa-miR-24-2-5p, hsa-miR-24-3p, hsa-miR-25-3p, hsa-miR-26b-5p, hsa-miR-27a-3p, hsa-miR-296-5p, hsa-miR-29a-3p, hsa-miR-29b-3p, hsa-miR-29c-3p, hsa-miR-30a-5p, hsa-miR-30b-3p, hsa-miR-30d-5p, hsa-miR-32-5p, hsa-miR-324-3p, hsa-miR-324-5p, hsa-miR-328-3p, hsa-miR-331-3p,
hsa-miR-335-5p, hsa-miR-34a-5p, hsa-miR-34b-3p, hsa-miR-34b-5p, hsa-miR-34c-5p, hsa-miR-365a-3p, hsa-miR-374b-5p, hsa-miR-375-3p, hsa-miR-380-5p, hsa-miR-423-5p, hsa-miR-429, hsa-miR-449a, hsa-miR-451a, hsa-miR-454-3p, hsa-miR-484, hsa-miR-485-5p, hsa-miR-504-5p, hsa-miR-532-3p, hsa-miR-550a-3p, hsa-miR-605-5p, hsa-miR-608, hsa-miR-612, hsa-miR-630, hsa-miR-7-5p, hsa-miR-744-5p,
hsa-miR-92a-3p, hsa-miR-93-3p, hsa-miR-93-5p, hsa-miR-940, hsa-miR-96-5p, hsa-miR-98-5p, hsa-miR-99a-5p

microRNA set: GO0033077 t cell differentiation in thymus
